Gene list: CHAGOK1 (part 2 of 2)
Species: Homo sapiens
Database: Harmonizome dataset CCLE Cell Line Gene CNV Profiles
Set type: cell line
Association: gene-cell line associations by copy number variation of gene across cell lines
Measurement: copy number variation by microarray

Low copy number, continued:
FABP4, FABP9, PODN, CCL25, BAALC-AS2, ZYG11B, DCAF13, RGS22, SUGT1P1, ANKRD18B, MIR548AO, ANGPT2, TTC39A, OSBPL9, LRRC8E, RUMY2, H2BP1, FCGR1BP, NBN, LOC441666, ADGRE4P, PKIA, MROH7, MROH7-TTC4, SNX16,
CD9, OSGIN2, MIR5708, FLJ46284, SLC10A5, ZFAND1, IMPA1, PSD4, ACCS, C11orf96, HSD17B12, SEC14L1P1, ICAM5, ICAM4, ZBTB10, LRP12, CHMP4C, LINC01298, C8A, DDX11L2, MTR, RABL2A, LRP8, SLC39A13, MIR129-2,
HNRNPKP3, MIR670, API5, SYBU, MTARC1, USP24, EMC2, SNORD67, MIR5582, LRP4-AS1, HDGFL2, MATN2, TRIQK, FUT6, RAB3GAP2, ISX, ICAM3, GNG5, RPF1, UOX, MAP2K2, PRSS3, ZC2HC1A, STMN2, ERCC3,
UGGT1, WDR33, ARFGAP2, DDB2, PACSIN3, CREB3, TLN1, TPM2, CA9, MSMP, GBA2, NPR2, RGP1, SPAG8, FAM221B, HINT2, CCDC107, SIT1, RMRP, ARHGEF39, HRCT1, SPAAR, OR13J1, TMEM8B, TESK1,
MIR4667, CD72, OR2S2, CIMIP2B, DPY19L4, ANXA2P2, PTENP1, LOC100288748, SNTG1, ESRP1, C8orf44, VCPIP1, SNHG6, SNORD87, MIR3150B, MIR3150A, VXN, HS6ST1, CDCP2, MYBL1, BAALC-AS1, LIMS1, SLC25A32, DCAF12, REXO1L1P,
ALKAL1, CIBAR1-DT, RPE, CSMD1, MYL1, CACTIN-AS1, TBXA2R, GIPC3, MIR637, DAPK3, NRDC, CACTIN, TJP3, NOL6, PIP5K1C, APBA3, MATK, MRPL54, RAX2, NMRK2, MAP2, RNU5F-1, DOHH, MARK1, C1orf115,
MFSD12, TEKTIP1, HMG20B, MRPS28, SYN3, EXT2, ZNG1B, CNGB3, ACCSL, ANGPT1, ACVR1, TPD52, ERMN, NR4A2, GPD2, SAFB, GNA15, S1PR4, NCLN, TTC17, ATP8B5P, ZNF408, CKAP5, TTC22, SBSPON,
ZNF33B, RAG1, RAG2, TRAF6, PTDSS1, TLE6, SDC2, MIR4423, FUT3, LINC00839, FAM138B, MSC, CDH17, SSX2IP, SAMD13, DNASE2B, MCOLN3, LINC00607, TRAM1, LIN7C, FIBIN, SLC5A12, BBOX1, CCDC34, BDNF-AS,
LOC286189, VWC2L-IT1, SOX17, ZFHX4, MIR5095, CRISPLD1, LOC100130331, NPBWR1, WDSUB1, BMS1, MIR5100, CHRM4, DGKZ, MIR4688, MDK, CREB3L1, SMIM24, MIR548D1, MIR548AA1, C10orf88, FAM24A, FAM24B, LOC399815, DMBT1L1, SPATA31F2P,
UBAP1, DNAJB5, FANCG, ATOSB, VCP, STOML2, PIGO, PHF24, SPATA31G1, SPATA31F1, CCL21, CNTFR-AS1, CCL19, CCL27, IL11RA, COPS5, TCF24, CSPP1, LINC00967, CRH, TRIM55, FUT5, MAP2K7, ZNF704, RRS1-DT,
PTTG3P, RRS1, ADHFE1, BAALC, CTHRC1, FBN3, EPS15, MYORG, SPMIP6, NUDT2, JPH1, ACADL, KANSL1L, RAD54B, CELF5, SNORD121A, PRDM14, ATCAY, ZFR2, FZR1, FJX1, MIR3973, UPP2, PTBP2, ALX4,
IKZF5, PSTK, ALKBH3, ALKBH3-AS1, CSTF3-DT, CSTF3, PSD2, C11orf91, FAM204A, NANOS1, FBXO3, PRLHR, CYTIP, TIAL1, ACVR1C, PLEKHJ1, MIR1227, AMH, MIR4321, LINC00538, PROX1, BAG3, EMX2, INPP5F, MIR4682,
MCMBP, EMX2OS, TLE5, FAM168B, PLEKHB2, AMER3, ARHGEF4, MIR548F2, TRPA1, LOC392232, LOC100129046, ARHGAP1, F2, LRP4, MIR3160-1, MIR3160-2, LINC00534, ZNF37BP, ZNF556, ZNF554, ZNF555, ZNF57, ZNF77, LOC646626, BCL10,
C1orf52, CPQ, TRIM49B, SNAI2, BDNF, MCPH1, TRIM51G, PARS2, CRLS1, CEBPD, ZBTB7A, LRRN4, MCOLN2, ATG13, PEX16, LARGE2, FREY1, MAPK8IP1, SNORA19, LMNB2, TIMM13, SULF1, SPPL2B, LSM7, OAZ1,
JSRP1, PEAK3, LINGO3, RPP25L, SIGMAR1, PCMTD1, RB1CC1, PTH2R, SGTA, SLC39A3, DIRAS1, GADD45B, TCEA1, BARD1, VWC2L, LINC01289, FAM66E, MRPL15, LYPLA1, CD302, MARCHF7, OR4C13, OR4C12, CUZD1, C10orf120,
FAM24B-CUZD1, GALT, UNC13B, KIF24, PPP1R42, ENHO, DNAI1, FAM219A, PNPLA6, CD82, SGK3, MIR124-2, MIR124-2HG, C8orf44-SGK3, LINC01299, MCMDC2, SH3RF3, RPAP2, GFI1, SCP2, RP1, LOC401463, BHLHE22, GDF6, SLCO5A1,
UBE2V2, ARMC1, DDX18, DPP10-AS1, LANCL1, CACNA1D, SNORD37, FNBP1L, EEF2, LINC00251, MIR1343, ELF5, IL1RN, EIF3A, MIR2053, MOS, RPS20, SNORD54, CAT, SLC35A3, ZNF239, ZNF32-AS3, ZNF32-AS2, ZNF32-AS1, ZNF485,
ZNF32, ZFAND4, ZNF487, CLXN, SAAL1, MRGPRX3, SAA3P, SAA1, LOC494141, LDHA, SAA2-SAA4, SAA4, SAA2, DPYD-AS1, CSGALNACT2, LOC286190, LACTB2, BUB3, HMX2, CCIN, EIF3M, WASH2P, RCN1, GNE, RECK,
MIR137, MIR2682, DEPDC7, HIPK3, LINC00294, MCM4, LOC100132891, PRDX3, RAB11FIP2, SF3A2, GALNT5, SEC23IP, PAX6, SNORD21, THOP1, RPL5, SNORA66, FSHB, ARL14EP, RNPC3, PCSK9, UBXN6, EIF3E, ATP6V1H, MIR610,
UNC80, SYDE2, RNU6-16P, CALCB, PPDPFL, CALCA, COPB1, CRY2, SLC35C1, PTH, SYT13, TP53I11, CYP2R1, PIAS4, CTBS, ACTG1P4, HARBI1, PDE3B, TMPRSS9, MIR5698, AMY2B, PRKACB, MUC15, ZNF317, STAU2,
SBF1P1, SPTY2D1, TSG101, MISFA, LDHAL6A, TMEM86A, UEVLD, IGSF22, ANKRD30BP3, MIR3156-1, RSU1P2, CCDC148-AS1, ZNF22-AS1, DEPP1, ZNF22, OR13A1, LOC100130539, CXCL12, FGGY, DNAJC5B, TRIM44, KIF18A, GLMN, FXYD4, FZD6,
OAT, CYP7B1, ABRAXAS2, GPR26, DR1, NUDT4B, LOC100131564, MTFR1, VCAM1, RSPO2, ARL6IP6, PDE7A, LOC100144595, PLPPR4, TBC1D5, UBE2R2, C1orf185, NAT10, LMO2, CAPRIN1, TMED5, CCDC18, KCNC1, TPH1, MYOD1,
USH1C, MIR4776-2, MIR4776-1, CHCHD7, SDR16C5, LINC00968, PLAG1, SLC71A1, LINC00619, HNRNPA3P1, MRGPRX4, RNF38, IZUMO4, MIR553, LRRC39, GPR88, LINC01349, CCDC73, PRRG4, CLTA, MIR137HG, KIAA1549L, MMP16, SFXN4, MIR4681,
DIPK1A, DENND10, CACUL1, DPYS, EDAR, IMMP1L, GYPC, DDX11, KCNA4, LOC100507384, LINC02716, RUNX1T1, DBT, RTCA, TMEM68, AMBRA1, DOT1L, LOC100289473, TRIM64C, FOLH1, PAX6-AS1, C11orf58, PIK3C2A, RASSF10, TGS1,
SMYD2, LOC221122, EFNA2, BTBD10, LPAR3, LINC01555, FAM174C, DCTN3, ARID3C, DNAI3, CENPF, GGH, TTPA, YTHDF3, NKAIN3, FLJ13224, SINHCAF, RGS20, LGR4, ACADSB, LINC00841, CYP7A1, ARFGEF1, LDHC, LOC286177,
LINC00588, GAMT, DAZAP1, RPS15, PCSK4, REEP6, ADAMTSL5, C19orf25, MBD3, MEX3D, APC2, RASSF4, UBXN2B, CNN2, TMEM72, DGKB, IFTAP, STK3, SLC7A13, EXTL2, NKX1-2, EEF1AKMT2, ZRANB1, FAM53B, CHST15,
LINC01002, LOC729987, DPH5, MIR4773-2, MIR4773-1, NMI, TNFAIP6, ARL5A, RBM43, RIF1, NCOA2, RPRM, STAM2, CPS1-IT1, CPS1, ZFPM2, SPMIP5, PNLIP, PNLIPRP1, PNLIPRP2, PNLIPRP3, CCDC172, VAX1, MIR3663, CD44,
APIP, MTF2, AP3D1, DENND5B-AS1, AMN1, ETFBKMT, BPNT2, PENK, TRMT13, MIR4296, GTF2H1, HPS5, SIRPG, MOB3A, QSER1, HMX3, FRRS1, TCP11L1, ADAT3, SCAMP4, PLPPR5, LOC440028, WDR11-DT, SWAP70, KRTAP5-AS1,
KRTAP5-4, KRTAP5-1, KRTAP5-2, DUSP8, GOLT1B, DCDC1, MELK, COMMD9, INTS13, HMGXB4, EVI5, ARHGAP45, ABCA7, SNX7, OR7E14P, PSMA1, FERMT1, NUCB2, RRAS2, NCR3LG1, LINC00958, RUSC2, ATP5F1D, MIDN, LOC646813,
CIRBP-AS1, PARVA, SDCBP, MIR548H4, KRTAP5-5, R3HDM4, NDUFS7, C8orf34, PLK5, UQCR11, GRIN3B, TMEM259, WDR18, MISP, PALM, MIR4745, PKP4, FANCF, AZU1, CCDC179, PTBP1, MIR3187, PLPPR3, GAS2, NSMAF,
DENND5B, MUM1, OPRK1, CNTFR, OR7E12P, ZNF195, MRGPRG, MRGPRE, MRGPRG-AS1, ETFRF1, CD180, DDAH1, HNRNPF, LY75, LY75-CD302, ADRA2A, RPL13AP6, MIR4680, BBIP1, PDCD4-AS1, FAM110A, PDZD8, SLC30A7, S1PR1, SMNDC1,
ADD3-AS1, CTSD, IFITM10, MIR2110, TDRD1, ADRB1, MIR4483, PLEKHS1, DCLRE1A, NHLRC2, CASP7, UBAP2, ENO4, HSPA12A, MIR4756, KIF5C, LOC100507651, GPAM, EHF, SIRPD, RAD21L1, FKBP1A, MKNK2, CSNK1G2-AS1, BTBD2,
ADD3, CDC14A, SPX, KCNK2, ERGIC2, FAR2, SDCBP2-AS1, FKBP1A-SDCBP2, SDCBP2, MMADHC, NSFL1C, MIR4540, MIR4475, SIRPB2, ADM, MTRNR2L8, MIR4485, DNAJA1P5, RECQL, SBF2-AS1, KRTAP5-3, LDHB, FGFR1OP2, BHLHE41, SSPN,
RASSF8-AS1, MIR4302, POLR2E, KCNQ1DN, TRPM5, CD81, TSSC4, TSPAN32, ASCL2, C11orf21, RPS13, LINC02909, DHCR24, IRAG2, BMAL1, TMEM9B, PRDM11, SCUBE2, KRT8P41, NRIP3, MIR5691, C11orf16, ZDHHC6, WEE1, PAMR1,
PHF21A, ASCL3, CCDC148, CIRBP, CFD, ELANE, RAPGEF6, PRTN3, PALMD, LYPD1, MED16, PTPRJ, PREX2, ABCA12, FAM99B, KRTAP5-6, CHST1, TOX, SNORA3A, RPL27A, SNORA3B, TRIM66, AKIP1, MIR4686, RHOG,
PGAP2, TH, INS, POLRMT, HCN2, RNF126, FGF22, BSG, LOC100506082, SVIP, CHRNA10, NUP98, BTBD3, ART1, APTX, MIR4470, ASPH, FAM90A10, FAM90A7, TLE2, TSSC2, RND3, ALOX5, TMEM74B, CPXM2,
SMC3, IKZF2, TCF15, SRXN1, DUSP5, ZNF697, XPNPEP1, KYNU, HSD3B1, HAO2, EPC2, TRUB1, HABP2, FHIP2A, SHTN1, KCNK18, PDHX, PSMF1, SNPH, C2CD5, ETNK1, VWA2, CSNK1G2, SERGEF, XKR9,
MIR4687, ADGRE1, OR52I2, OR52I1, SEL1L2, OR51E2, TRIM68, OR51D1, RRM1, NDUFAF5, ESF1, PDCD4, OR52K1, TRIM21, OR51F1, OR52B4, OR51E1, GLIPR2, ABHD17A, NFIC, KLF16, KCNJ8, LYVE1, RNF141, ZBED5,
SNORD97, EIF4G2, ZBED5-AS1, ZNF143, LOC644656, PYROXD1, GNA11, CMAS, MIR4299, IAPP, C12orf71, MED21, CNTN1, TM7SF3, MPPED2, SREK1IP1, SHISAL2B, GPX4, NOTCH2, PHLDA2, NAP1L4, CARS1, SNORA54, CDKN1C, SLC67A1-AS,
SLC67A1, SHOC2, TOLLIP-DT, ADAM30, MUC2, TOLLIP, ANKRD30BL, SOX6, MUC6, CBARP, HAO1, TMX4, MREG, PRKDC, FAM99A, RIC3, PLA2R1, BAZ2B, TNNT3, MIR4298, IGF2, INS-IGF2, MIR483, IGF2-AS, SYT8,
TNNI2, KISS1R, LSP1, GZMM, CDC34, SLC17A6, ANO5, TPGS1, CIMAP1D, MADCAM1, SNAP25, ART5, LAMP5, ANKEF1, CA8, OVCH1, DNAI7, ISM1-AS1, MIR3941, PLEKHA1, ARMS2, NSMCE4A, SPAG11A, ATE1, SASS6,
NBPF7P, REG4, PHGDH, SLC52A3, PRPF40A, NLRP10, CSNK2A1, OR10A6, ST18, LINC00622, OR51G2, OR51G1, OR51T1, OR10A2, OR10A4, OR2D2, OR2D3, HTATIP2, HSD3B2, CYB5R2, RBMXL2, ZNF214, PRMT3, CD59, SNORA23,
IPO7, SLC1A2, DBX1, GFRA1, WT1, NRAP, C20orf202, PTH1R, RFT1, WARS2, PRSS42P, PABPC1P2, MANSC4, MRPS35, REP15, OR51F2, OR52K2, OR52R1, LOC100130298, OR51S1, BMAL2, OR52M1, NLRP14, TSPAN18, LYPD6,
TBX15, ABCC9, SLC18A2, CSNK2A3, CTR9, METTL15, LINC00477, LOC100505718, SLCO1A2, DDX11-AS1, CENPK, PPWD1, NLN, RGS7BP, MRGPRX2, TRAPPC13, TRIM23, RASSF8, TRIM5, TRIM34, KCNQ1OT1, TRIM6, TRIM6-TRIM34, PRKCD, DAPL1,
MUC5B, ACSL5, SIGIRR, PKP3, CIMAP2, OR4F17, DENND5A, TMEM72-AS1, RAB2A, LINC00840, EIF3F, MIR920, NRADDP, PTPN5, STK33, CCDC12, ARID3A, PRSS57, C2CD4C, DCP1A, LOC100288123, MIR1909, REXO1, MKKS, SPON1,
DKK3, CEND1, PIDD1, SLC25A22, RPLP2, POLR2L, SNORA52, TSPAN4, LOC171391, CHID1, GATD1, EPS8L2, TEX36-AS1, HRAS, RASSF7, LRRC56, LMNTD2, TASP1, MIR4486, MIR4694, LOC100126784, NAV2-AS5, ISM1, ZEB2-AS1, BTBD16,
OR5P3, FMNL2, DEFB4B, DIMT1, OR10A3, OR6A2, OR2AG1, OVCH2, SMPD1, APBB1, CAVIN3, CNGA4, OR10A5, CCKBR, DEFB4A, MRPL17, GVINP1, MIR4295, AGL, MYL3, ABTB2, LYN, LOC642366, ISL1, TECTB,
LOC339593, C11orf40, FAR1, AP2A2, JAG1, TMEM215, IRAG1-AS1, RGS10, GRHPR, BRSK2, COL11A1, STK38L, LOC100303749, HTR1A, ZDHHC13, SGTB, OR56B1, OR52D1, OR52N4, UBQLN3, UBQLNL, OR52H1, OR51B6, OR51B2, OR51M1,
OR52B6, OR51B4, OR51I1, FLJ37035, TEX36, MMP21, LOC283038, EDRF1, NRSN2, NLRP6, PTHLH, SCRT2, PGGHG, IFITM5, TCF3, OLFM3, LOC100129620, EBLN3P, NBEAL2, MRPL23, ANO3, LRRC37A, LHPP, FSTL3, KIF9,
CD151, CRACR2B, PNPLA2, SUSD5, RNH1, UROS, TSHB, TSPAN2, MIR4484, BCCIP, MIR210, MIR210HG, LOC143666, MIR4476, SCT, IRF7, CDHR5, TACC2, MAMDC2, ZEB2, PTDSS2, TAF1L, KCNJ3, KIF2A, OR56A4,
OR56A1, OR2AG2, TRIM3, RRP8, TIMM10B, ILK, ARFIP2, C11orf42, FHIP1B, OR52W1, OR52B2, MIR128-2, WT1-AS, TAF10, DCHS1, TPP1, RNF138P1, KLHL42, RBCK1, TRIB3, USP47, EPM2AIP1, PDCD6IP, AMPD3, ANGPT4,
TUB, DCLK3, GYS2, TMEM80, UBP1, MAB21L3, DEFB125, DRD4, OR51Q1, OR51I2, PRSS45P, TBC1D20, MMP26, OR51L1, OR52E2, OR52J3, OR52A1, OR52A5, HBBP1, HBD, HBE1, HBB, C20orf96, ZCCHC3, DEFB132,
DEFB128, DEFB129, INSC, ACVR2A, SOX12, LRRC70, PLEKHA7, IFITM2, IFITM3, IFITM1, GPD1L, LMO1, CCDC186, PLPP2, CAMP, MIR4443, XKR4, CDC25A, MTREX, ELP4, TMPPE, SPINK8, NME6, TREX1, ZNF589,
CCDC51, PLXNB1, TMA7, ATRIP, FBXL2, ORC4, ITPR2, ZNF705B, DHX32, PHRF1, OR52N2, OR52E6, E2F8, CSRP3, CCDC91, SNAP25-AS1, SLC1A7, PARP8, CACNB4, CC2D2B, OR56B4, HPX, AFAP1L2, MIR5687, DEFB126,
PTPN23, NRAS, CSDE1, SIKE1, OR56A3, OR56A5, OR52E4, PELO, CSPG5, ANO9, KLHL18, SETD2, ATP1A1, ATP1A1-AS1, ERBIN, MARCHF4, TOMM5, ZBTB5, PRR5L, SMIM15, RNF180, APEH, MST1, SLC22A15, NHLH2,
DEAF1, TKT, HBG1, OR51V1, TRMT10B, EXOSC3, TRANK1, LOC441601, CDHR4, RNF123, AMIGO3, GMPPB, INKA1, MIR5193, ZNF860, UBA7, DYNC1LI1, CMTM6, MST1R, MON1A, LOC100129138, CAMKV, PLPP1, PAK5, VPS13B,
KIF9-AS1, SPMAP2, IL31RA, DDX4, CRTAP, TEX41, GPR62, RRP9, PCBP4, ACY1, ABHD14A, PARP3, ABHD14B, RPL29, RBM15B, MANF, NAV2-AS4, ABHD14A-ACY1, IQCF5, IQCF1, MIR4793, IQCF2, UCN2, SHISA5, IP6K2,
PSMD13, MIR320B1, KCNJ11, FST, SLC6A5, NDUFS4, CCR4, CHD7, ELP6, GRHL2, BCAS2, SYCP1, DENND2C, AMPD1, TRIM33, ACTBL2, BCAR3, ITGA2, HSPB3, RSPO4, LINC00696, SNX18, APRG1, LDLRAD3, POC1A,
CD58, BSN-DT, BSN, CD2, ANKRD55, RALYL, TRAIP, SLX4IP, CASC2, ONECUT3, FBXO10, CFAP418-AS1, VANGL1, TRIM22, TTF2, TRIM45, MIR942, SPAG17, CCK, EIF1B, CMTM8, CNOT10, SLC25A20, MAN1A2, STT3B,
PRKAR2A, IP6K1, POLR1E, OR52L1, KRAS, RBM5-AS1, RBM5, NAA80, HYAL3, IFRD2, ACTN2, SLC22A13, GNAI2, LSMEM2, SEMA3B, OXSR1, MIR1226, SREK1, IL6ST, MIR711, COL7A1, UQCRC1, MIRLET7G, FBXW12, TALDO1,
ALAS1, TWF2, TLR9, PPM1M, PDZRN4, DCAF1, GRM2, IQCF6, IQCF4P, IQCF3, TMEM89, SLC26A6, CELSR3, EYA1, PAG1, RASGEF1A, SNORA6, SNORA62, RPSA, TMTC1, CSRNP1, MOBP, XIRP1, DNHD1, CCR8,
PPFIBP2, B4GALNT4, NGF, WDR48, GORASP1, ABLIM1, ACVR2B-AS1, FAM110B, MIER3, SETD9, GOLGA4, TCF7L2, HS1BP3, PLPP4, WDR3, GDAP2, GPBP1, STIMATE-MUSTN1, STIMATE, MUSTN1, DUSP7, STAC, MIR581, INSYN2A, VTCN1,
CASQ2, GUCY2GP, TMEM41B, MIR26A1, MYD88, PLCD1, VILL, LINC00960, FRG2C, HIGD1A, RPL14, ZNF620, ZNF621, ZNF619, IPO11, ARIH2OS, OSBPL10-AS1, ARIH2, SLC38A3, GNAT1, SEMA3F, H19, MIR675, MRPL23-AS1, ACVR2B,
OLFML1, TOPORS, TZMP1, TUSC2, HYAL2, ZMYND10, NPRL2, CYB561D2, TMEM115, MIER2, DHX30, NDUFB6, RASSF1, CNBD1, RAD54L2, BET1L, RIC8A, SIRT3, CYP8B1, KRABD1, NICN1, PFKFB4, IHO1, MIR548AE2, AMT,
TCTA, FGFR2, MIR1324, GPX1, HMGCS2, SLC25A38, SPTLC3, TRIM71, TTC21A, RBM20, PPFIBP1, SS18L2, CIMAP1A, GAPT, SNORD19, SNORD69, SNORD19B, ZBTB47, NKTR, PLK2, NEK4, SPCS1, ACKR2, MLH1, MAP3K1,
LRRFIP2, QTMAN, VTI1A, PLCB4, IRAG1, ADAMTS6, DERA, ERP27, SLC38A9, TRPC2, DEFB127, ARHGAP15, HBG2, DAG1, ENTPD3, MICAL2, ACAA1, DLEC1, KLHL40, CCDC13-AS1, CCDC13, ZNF215, SMCO3, PXDNL, H2AJ,
H4C16, WBP11, C3orf18, HEMK1, MIR4787, DENND2B, SYT9, LINC03122, TENT5C, SMARCC1, HYAL1, SKP1P2, PTGFRN, C3orf62, MIR4271, STK11, MIR135A1, GLYCTK, DMBT1, TEX264, RBM6, NCKIPSD, ZNF662, LYZL4, POMGNT2,
XCR1, ENTPD1-AS1, CX3CR1, CPA6, SEMA3G, TNNC1, KCNB2, SEC22C, ITIH1, GLT8D1, GNL3, NT5DC2, UQCC5, NISCH, STAB1, FANK1, FRMPD1, MRGPRX1, ART4, ARHGDIB, STRAP, EPS8, ADAMTS17, ITIH4, CISH,
FAM95C, SLC25A51, SCN10A, STIM1, SCN11A, SBNO2, CXCR6, C12orf60, EIF1B-AS1, SYT6, ATP8B3, EXOG, WDR82, SNRK-AS1, SNRK, USP4, ABHD5, HSD3BP4, CLVS1, ARPP21, CCR1, ZCCHC7, ZSWIM6, GRK5, RIGI,
ALDH1B1, IGFBPL1, ERCC8, CD101, TCAIM, ZNF445, PDE6H, FAM201A, MGP, ZNF35, ZNF660, ZNF197, KIAA1143, ZNF501, ZNF502, ZKSCAN7, CWC27, MAPKAPK3, ACO1, CCR9, ENTPD3-AS1, DCAF10, EXOSC7, CDCP1, CLEC3B,
HHATL, LMO3, CNTNAP3B, GUCY2C, ITIH3, MTARC2, CCR3, DNAH1, MGST1, GASK1A, TMEM158, C10orf90, LMNTD1, CCR2, CCR5, CCRL2, LZTFL1, TEAD1, FAM27C, ELOVL7, MIR138-1, MIR564, TMEM42, TGM4, KIF15,
CRIPTO, RERG, OSBPL5, LIMD1, LIMD1-AS1, SLC22A14, ALS2CL, PRSS50, LOC100132146, CACNA2D2, PLBD1, CMTM7, PRSS46P, SHC2, LRRC2, ARL17B, CLASP2, BAP1, LARS2-AS1, ATF7IP, SLC6A20, ATRNL1, RTP3, ITGA1, PBRM1,
ANKRD18A, SACM1L, TOPAZ1, MAP4, ZDHHC3, PHF7, TMIE, EMB, DEPDC1B, OR52E8, PART1, AHCYL2, RHOA, LYPD6B, XYLB, PTPRO, RYR2, ARL15, GADL1, GLIS1, KDM4B, RET, LTF, VIPR1, RERGL,
CHRNA6, THAP1, MIR4469, MIR3974, CAPZA3, PLCZ1
